Organism: Homo sapiens
Source: GenCC gene-disease validity submissions

Genes (1):
- RRAS (RAS related): strong (autosomal dominant, G2P) PMID:24705357

Disease: Noonan syndrome and Noonan-related syndrome
Identifier: MONDO:0020297
